Gene list: Cardiotoxicity
Species: Homo sapiens
Database: Harmonizome dataset CTD Gene-Disease Associations
Link: http://ctdbase.org/detail.go?type=disease&acc=MESH:D066126
Set type: disease
Association: gene-disease associations by manual literature curation
Measurement: association by literature curation

Genes (58):
- CBR1 (carbonyl reductase 1)
- CASP2 (caspase 2)
- CHEK2 (checkpoint kinase 2)
- ATM (ATM serine/threonine kinase)
- CAT (catalase)
- GSR (glutathione-disulfide reductase)
- BAX (BCL2 associated X, apoptosis regulator)
- MAPK8 (mitogen-activated protein kinase 8)
- CEBPA (CCAAT enhancer binding protein alpha)
- GLO1 (glyoxalase I)
- NOX1 (NADPH oxidase 1)
- SULT1A1 (sulfotransferase family 1A member 1)
- H2AX (H2A.X variant histone)
- BCL2 (BCL2 apoptosis regulator)
- MAP2K3 (mitogen-activated protein kinase kinase 3)
- OLR1 (oxidized low density lipoprotein receptor 1)
- TNFSF10 (TNF superfamily member 10)
- TGFB1 (transforming growth factor beta 1)
- MAPK9 (mitogen-activated protein kinase 9)
- MAPK14 (mitogen-activated protein kinase 14)
- MAP2K6 (mitogen-activated protein kinase kinase 6)
- SERPINB2 (serpin family B member 2)
- SPP1 (secreted phosphoprotein 1)
- TIMP1 (TIMP metallopeptidase inhibitor 1)
- BIRC5 (baculoviral IAP repeat containing 5)
- NOX4 (NADPH oxidase 4)
- GPX4 (glutathione peroxidase 4)
- COL1A1 (collagen type I alpha 1 chain)
- FLT1 (fms related receptor tyrosine kinase 1)
- PDIA3 (protein disulfide isomerase family A member 3)
- AQP3 (aquaporin 3 (Gill blood group))
- MIR200C (microRNA 200c)
- PCNA (proliferating cell nuclear antigen)
- CASP6 (caspase 6)
- MET (MET proto-oncogene, receptor tyrosine kinase)
- BBC3 (BCL2 binding component 3)
- CYBB (cytochrome b-245 beta chain)
- FTH1 (ferritin heavy chain 1)
- CCNG1 (cyclin G1)
- KEAP1 (kelch like ECH associated protein 1)
- DDIT3 (DNA damage inducible transcript 3)
- IRS1 (insulin receptor substrate 1)
- CCND3 (cyclin D3)
- SLC2A4 (solute carrier family 2 member 4)
- NOS2 (nitric oxide synthase 2)
- NOS3 (nitric oxide synthase 3)
- SP7 (Sp7 transcription factor)
- IKBKB (inhibitor of nuclear factor kappa B kinase subunit beta)
- CCND2 (cyclin D2)
- MGMT (O-6-methylguanine-DNA methyltransferase)
- PMAIP1 (phorbol-12-myristate-13-acetate-induced protein 1)
- CD14 (CD14 molecule)
- CD44 (CD44 molecule (IN blood group))
- CTSD (cathepsin D)
- COL1A2 (collagen type I alpha 2 chain)
- TNFRSF10B (TNF receptor superfamily member 10b)
- PLAU (plasminogen activator, urokinase)
- MYL2 (myosin light chain 2)
